# Sp6 (trans-acting transcription factor 6)

Organism: Mus musculus
Source: ChIP-Atlas target genes
Method: ChIP-seq peaks within 1 kb of the transcription start site, averaged over public experiments; at most 1,000 genes are listed

Genes ranked by mean peak score (191):
Arrb1, Zdhhc21, Asmt, Vldlr, Cldn17, Tmem213, Map4, Poc1b, Bmp4, Gmcl1, Oasl1, Manbal, Dis3l, Vapb, Ambn, Fbxo16, Retreg1, Slc26a1, Tmem95, Msx2, Ckmt1, Mynn, Rnf170, Hook3, Sspn,
Arrdc3, Pik3ip1, Ripor2, Polr2a, Zfp385b, Itgav, Tbc1d1, Ppp6r3, Fmn1, Bltp3b, Bcar3, Tcf4, Sh3d19, Fmc1, Trappc3l, Stoml3, Ccdc30, Cpn2, H4c3, Mrpl19, Eapp, Gm13889, Ca13, Fus, Asphd2,
2510002D24Rik, Speer1e, Il17f, Speer1h, Gm40193, Ilf2, Clp1, Sh3bp5, Rps29, Rnf141, Ggt1, Elmo1, Eprs1, Mob4, Tex14, Rexo2, Best3, Ibsp, Knl1, Mtres1, Pop5, Jak2, Enam, Kmt5c, Ptch1,
Lgals12, Col11a2, Ptprd, Nectin1, Lpar1, Edem1, Cacnb2, Alg14, Arl2bp, S100a11, Coprs, Jmjd7, Crebzf, Hook1, Speer1m, Gosr2, Dspp, Actb, Vangl2, Zfp27, Coro2a, H3f3b, Slc25a28, Zfp960, Rassf5,
Mmp20, Satb2, Pigw, Myo19, Ppm1b, Gm11100, Dnah9, Rad54l, Rerg, Eif5a, Minpp1, Zbtb37, Pbdc1, Fetub, Echdc1, Cep41, Gprin3, Mospd3, Gtf2f1, Rgs16, Ints6, Zdhhc1, Gm5165, Calm1, Insig1,
Gtf2i, Nhsl1, Arhgef2, Washc2, Lypd1, Alyref2, Spty2d1, H4c18, Zcchc17, Zfyve26, Sacm1l, Rad51b, Lurap1l, Kctd14, Exph5, Reep3, Il17rd, Zfp473, Vrk3, Nr2f2, Cmtm4, Tob1, Esyt1, Tssk6, Ndufa13,
Aff4, Plekhg2, Lacc1, Klhl36, H3c6, Prmt5, H2ax, Cnksr3, Mtdh, Pter, Nvl, Spesp1, Ctnnb1, Poldip3, Necab1, Gtf3c6, Zfpl1, Rnf43, Dnal4, Cdca5, Nmt1, Gm6712, Arrdc4, Tmc6, Abcb8,
Rsrp1, Hes1, Txnip, Shtn1, Commd4, Agbl5, Rdm1, H2bc4, H2ac6, Rpl27, Nras, Ccnt1, Ndufs7, Rnd3, Foxp3, Plk4
